ZNF594 (zinc finger protein 594)
Homo sapiens, ChEA3 tissue library, upper GI

Content: genes co-expressed with the factor in samples of this tissue

Co-expressed genes (300):
RP11-319C21.1 RP11-321N4.5 CTD-2375G15.1 SPIN3 RP11-192C21.1 CH507-152C13.4 METTL15P3 RP11-77G22.2 RPL31P7 GOLGA8UP RPL7AP15 PCDHB6 RP11-388B24.4 CD72 SPDYE4 EIF5A2P1 THAP5P1 ZFRP1 RPLP2P1 OMD C5 AK4P1 TMEM135 RP5-867C24.1 RPL23AP15
RP11-734J24.1 AC011043.2 AC011841.1 RP11-706O15.8 AL356053.1 AC007969.5 ANKAR SINHCAFP1 PDCL RPS27AP3 ZBTB34 ATXN7L2 RP11-79D8.2 RP11-288G3.3 PLA2G2A RP3-468K18.5 FOXJ3 EMILIN3 RP11-179H18.5 MALRD1 ZNF304 MAP6D1 RPSAP69 TUT4 RP11-490K7.1
PSMG1 RP11-40H20.5 RPL34P27 ULK2 IGSF5 RPS20P4 RPS8P10 SCARB1 RP11-983G14.3 OLFML1 ZNF398 ZSCAN1 NPM1P27 RP4-566D2.1 SDF2 MAGEA10 CBFB ARL17A AC008264.4 RPS17P2 NCAPD3 PTTG2 ARMC7 RPL12P8 MTHFD1L
RP11-1074O12.1 RP11-454H13.1 RLN2 NARS2 RPS7P5 ZUP1 ZNG1B PHF7 CTB-52I2.4 UAP1 SAAL1 PCDHB13 FBXL6 TAS2R18P UHRF2 PARS2 RPL22P22 DNAH14 KIF16B RP11-64K12.1 PCYOX1L PCDH18 DPY19L1 CWC27 SUMO2P16
CXorf65 CTD-2186M15.1 ADAMTS18 ENSAP2 HNRNPA1P72 RPL35AP31 PIP5K1P1 RP11-509M23.1 RP11-330L19.1 RPS3AP6 OR5BE1P RP1-206D15.5 EIF4BP7 AC016712.1 RPS7P13 COMMD10 RPSAP12 RPL9P28 SP3 CTD-2083E4.5 TRMT5 NCAPGP1 PPIAL4F RPL6P8 RP11-365H23.1
ERVMER34-1 SARS2 RPS2P46 RP11-57C13.5 CFAP161 HEATR5B PYGO2 AC097523.1 PPP2R5C KNDC1 ATG13 SDHAF3 RP11-538P18.1 BRIX1 RP11-336N8.3 IGFL1 RPL23AP57 NTRK1 GTF2H3 PJVK GINS1 CTC-232P5.4 TUBGCP3 ERCC1 CTC-451P13.1
PRPF6 TSPAN9 MYH10 LRFN3 SMTNL2 GTF2F2 NBAS RP11-296A18.5 FKBP7 RP13-235E23.1 ARSI C11orf68 TMEM98 DCHS1 HLA-H F2R RPS26P15 HEPH REEP5 RAB32 FBLN7 BCHE RPSAP21 RP11-449H3.3 ZNF585A
APH1B TEX15 RP11-641C17.2 RLF MRPL17 TMEM52 MFAP4 LYSMD3 DPM3 ASPA HNF4G ST7L CTD-3193K9.1 RPL35P5 AC011530.4 RABL3 GEMIN5 PKD1P6 PIH1D1 RPL23AP52 RSPO2 GPR17 GMEB1 PRODH RP11-129B9.1
RAB40B RP11-296E7.1 WNT4 C22orf15 TMEM68 TCP11 ORC2 PEX19 RPL7AP34 NAP1L1P1 UBQLN4 EEF1B2P3 YARS1 GS1-393G12.13 EEF1GP8 CTB-85P21.1 SEC63P1 CDC45 ZNF318 UQCRFS1P2 C1orf50 DDX43P2 KIF19 RP11-131J4.12 ZNF253
MYDGF EFNB1 PRKCI RPSAP66 RP11-512G4.1 ZNF649 AC006539.2 PCMTD1P7 R3HCC1L CPXM1 DPEP1 RPS3P7 HOMER3 CDKAL1 RPL39L COL5A2 MFSD6L THAP3 TLCD4-RWDD3 GOLGA7 FOXP2 GAPDHP66 PTCHD3P2 FABP5P2 FAM3C2P
PEMT PORCN NUP160 PSG11 RP11-548K12.6 RP11-44N17.2 ATAD5 RP11-349N19.2 PLOD1 RP11-270C12.3 SLC29A3 CPED1 SNW1 RPL13AP3 PMP2 PTGFRN RP11-16E23.4 UBLCP1 TMEM100 SURF2 AC016700.6 BRF1 NCAPH2 ARHGAP20 TRA2A
CRISPLD1 AP000361.2 RAG1 RP11-564D11.3 OR52A1 ZNF614 EFNA4 HNRNPA1P2 SP9 CEP350 RALGAPA1 UBN2 TAF1B FUT8 NUP133 CBY2 IFT70A AP000866.1 HDAC11 ERCC6L2 RP11-74E24.2 GTF3C4 PHTF2 RP11-571F15.3 PRPSAP1
